GaMG
Homo sapiens, Enrichr library DepMap WG CRISPR Screens Sanger CellLines 2019

Set type: genes whose CRISPR knockout reduces the fitness of a cancer cell line
Resource: https://depmap.org/

Genes (728):
AARS2, ABCB1, ABCB5, ACLY, ACO2, ACOX1, ACSL3, ACSL4, ACSM1, ACTB, ACTR1A, ACTR3, ADAMTS17, ADAR, ADGRG4, ADGRL2, AGAP6, AGPAT4, AGTR2, AHNAK, AIRIM, AK3, AKAP19, AKIRIN1, AKR1C2,
ALG10, ALG13, AMY2A, ANLN, ANTKMT, ANXA3, AP1G1, AQP1, AQP12B, AQP7, ARFRP1, ARHGAP11A, ARHGEF12, ARHGEF5, ARID2, ARL1, ARL10, ARL5A, ARMC5, ARPC3, ASCC1, ASCC3, ATAD5, ATL2, ATP11B,
ATP2B1, ATP5F1C, ATP5MF, ATP5MJ, ATP5PB, ATP5PD, ATP5PO, ATP6V0D2, AXDND1, AZGP1, B4GALT7, BMF, BOLA3, BORA, BPNT1, BPTF, C19orf53, CADM4, CAND1, CARM1, CARS2, CBLL1, CC2D1A, CCAR1, CCDC144NL,
CCDC51, CCDC6, CCDC86, CCDC9, CCNB1, CCNT1, CD3D, CDC25B, CDCA5, CDH2, CDK2, CDK6, CELSR2, CENPF, CEP192, CEPT1, CERS2, CHCHD1, CHD1, CHD8, CHORDC1, CIAO2A, CIMIP1, CLTCL1, CMC2,
CNOT1, CNOT11, COG1, COG2, COG3, COG4, COG6, COG8, COP1, COPS3, COQ2, COQ4, COX10, COX11, COX16, COX20, COX5A, COX5B, COX6A1, COX6B1, COX6C, COX7C, COXFA4, CPSF4, CREBZF,
CRLS1, CSK, CSNK2A1, CSTA, CSTF1, CTDNEP1, CTU1, CTU2, CWC27, CXXC1, CYB5B, CYCS, CYFIP1, DCPH1, DCTN1, DDX11, DDX19A, DDX28, DDX3X, DDX51, DEFB103A, DEFB114, DHX30, DHX33, DHX35,
DHX40, DIS3, DMAC1, DNAAF10, DNAJC11, DNAJC9, DNM1L, DNMT1, DOT1L, DPAGT1, DPY30, DRD5, DROSHA, E4F1, ECSIT, EDC4, EEF1AKMT2, EEF1G, EEFSEC, EFNA3, EHMT2, EIF1AY, EIF3K, EIF3L, EIF4G1,
ELP2, ELP5, ELP6, EMC2, EMC3, EMC4, EMC7, EPM2AIP1, ERAL1, ERVV-1, EXOC1, EXOC2, EXOC7, EXT2, EXTL3, F8A3, FAAP20, FAF2, FAM120A2P, FAM133B, FAM13B, FAM25A, FAM91A1, FARS2, FBXL3,
FBXO42, FECH, FERMT2, FGFR1, FGFR1OP2, FLCN, FMC1-LUC7L2, FNTB, FOSL1, FRS2, FTSJ3, GABPB1, GALNT13, GAR1, GATB, GBX2, GDF1, GET1, GET3, GET4, GFER, GFM1, GFM2, GLCE, GLRX3,
GLRX5, GLTP, GML, GNB1L, GNL1, GOLGA6B, GOLGA6C, GOLT1B, GOT2, GPATCH1, GPHRA, GPHRB, GPX4, GPX8, GSTA5, GSTT2B, GTF2H2, GTF2IRD2B, GTF3C4, GTF3C5, GYPB, GZF1, H2AC12, HAP1, HARS2,
HEATR5B, HELZ2, HMGN2, HMHB1, HNRNPA1, HNRNPA1L2, HNRNPM, HOXD13, HPCAL1, HPS1, HRH4, HS2ST1, HS6ST1, HSCB, HSD17B4, HSP90B1, HSPD1, HSPE1-MOB4, HYOU1, IBA57, IDH3A, IFIT5, IL36B, ILK, ING3,
INO80B, INTS12, INTS5, IPO7, IPO9, IRX6, ISCA1, ISCA2, ITGAV, ITGB1, ITGB5, ITPK1, KANSL1, KAT5, KCNA5, KCNJ12, KCNJ9, KCTD10, KDM8, KIAA0825, KIF20A, KIFC1, KIR3DL1, KLRC2, KRT31,
KRT8, KRT86, KRTAP9-2, KRTAP9-6, KYNU, LAGE3, LAMTOR2, LANCL3, LARS2, LCE2B, LCE3D, LCE5A, LELP1, LEMD2, LGI1, LIMS1, LIMS4, LMNB1, LPAR1, LRPPRC, LRRC1, LRRC17, LRRC37A3, LRRC71, LSM10,
LYRM7, MAEA, MAGEA2, MAGEA6, MAGED4, MAGED4B, MAPK8, MARS2, MBTPS1, MBTPS2, MCMBP, MED26, MED29, MED8, METAP1, METAP2, METTL17, MGLL, MIPEP, MIS18BP1, MIX23, MIXL1, MLST8, MMS19, MNAT1,
MOCS3, MPHOSPH8, MPP2, MRGBP, MRPL1, MRPL10, MRPL11, MRPL16, MRPL17, MRPL18, MRPL19, MRPL2, MRPL20, MRPL21, MRPL23, MRPL27, MRPL28, MRPL3, MRPL32, MRPL35, MRPL37, MRPL38, MRPL39, MRPL4, MRPL40,
MRPL41, MRPL43, MRPL44, MRPL45, MRPL47, MRPL48, MRPL49, MRPL52, MRPL53, MRPL54, MRPL55, MRPL9, MRPS12, MRPS16, MRPS17, MRPS18A, MRPS18B, MRPS18C, MRPS2, MRPS22, MRPS23, MRPS24, MRPS25, MRPS28, MRPS30,
MRPS31, MRPS33, MRPS34, MRPS35, MRPS5, MRPS6, MRPS9, MT1B, MTAP, MTERF3, MTFMT, MTG2, MTIF2, MTO1, MTPAP, MTRF1L, MTRFR, MYG1, MYH9, MYO1G, NAA25, NACA, NAF1, NAIF1, NAIP,
NARS2, NBAS, NCOA4, NDOR1, NDST1, NDUFA1, NDUFA10, NDUFA11, NDUFA13, NDUFA3, NDUFA6, NDUFA8, NDUFA9, NDUFAB1, NDUFB1, NDUFB10, NDUFB2, NDUFB4, NDUFB7, NDUFC2, NDUFS1, NDUFS2, NDUFS5, NDUFS7, NDUFS8,
NDUFV1, NELFA, NELFE, NFYA, NFYB, NGRN, NHLRC2, NIBAN1, NISCH, NOC3L, NOC4L, NOL11, NOLC1, NOMO1, NOP2, NOP53, NOP9, NR1H2, NSFL1C, NSUN4, NUDT16L1, NUMA1, NUP35, NUP58, NUPR2,
NUTM2F, NXF1, OLA1, ORC2, ORC5, OSBP, OXA1L, P2RY8, PAF1, PAG1, PAK2, PAPOLA, PAQR8, PARS2, PCNP, PDCD2, PDCL, PDE12, PDS5A, PDSS1, PDZD4, PEX13, PFDN1, PFDN5, PGAP6,
PGGHG, PHF6, PIGB, PIGK, PIK3C3, PIK3CA, PIK3CG, PIK3R1, PITRM1, PKN2, PLG, PNISR, POFUT4, POLR1D, POLR1E, POLR1G, POLRMT, POT1, PPA2, PPAN-P2RY11, PPP1CA, PPP2CA, PPP4R2, PPP6R3, PPRC1,
PRCC, PRDM10, PRDX4, PRKRA, PRORP, PRP4K, PSG11, PSG2, PSMC5, PSMD8, PSTK, PTK2, PTK7, PTMA, PTPN20, PYURF, PZP, QRSL1, RAB18, RAB1A, RAB1B, RARS2, RASGEF1B, RBM10, RCOR1,
RELA, RGP1, RGPD1, RGPD2, RHBDF1, RHOG, RIC1, RICTOR, RNASEK, RNF103-CHMP3, RNF11, RNF4, RNF40, RNF8, RPN1, RPN2, RPRD1B, RPS19BP1, RPUSD4, RRAGA, RSPH10B2, RSPH9, RTCB, RTRAF, SARS2,
SART1, SASS6, SC5D, SCAF1, SCAP, SCARF1, SEC22C, SEPSECS, SFSWAP, SFTPA1, SH3GLB1, SHOC2, SLC25A41, SLC25A46, SLC35B2, SLIRP, SMARCA2, SNAPIN, SNRPC, SNX13, SP3, SPRING1, SREBF1, SREBF2, SRF,
SRP72, SRPRB, SRRM2, SSBP1, SSX3, SSX5, STARD7, STIL, STX5, SUCLA2, SUGT1, SURF6, SYT15, TAF2, TAF5, TAF8, TAMM41, TAP1, TARS2, TAS2R10, TBC1D20, TBCC, TBCE, TCEAL3, TEFM,
TELO2, TFAM, TFAP2A, TFB2M, THG1L, TIMCC, TIMM22, TIMM23, TIMM29, TIMM50, TIMMDC1, TIPARP, TM2D2, TMEM11, TMEM126B, TMEM14B, TMEM165, TMEM242, TMEM41A, TNPO1, TOMM20, TOMM70, TPRKB, TRA2B, TRAM1L1,
TRAPPC13, TRIM37, TRMT10C, TRUB2, TSEN2, TTF1, TUBB2B, TUBB4B, TUBG2, TUFM, TWNK, TXNRD1, UBA5, UBA6, UBC, UBE2N, UBE2S, UFC1, UFM1, UGGT2, UGT2A3, UNC50, UQCR10, UQCR11, UQCRC1,
UQCRC2, UQCRQ, URM1, UROD, USE1, USP12, USP30, USP36, USP7, USP8, UTP23, UTP3, VBP1, VCX, VCX2, VEZT, VPS16, VPS35, VPS37A, VPS51, VPS53, VPS54, WARS2, WBP1, WDR24,
WDR7, WDR74, WNT6, XCL1, XRCC4, YARS2, YEATS4, YIPF3, YWHAG, YWHAZ, YY1, ZBTB10, ZC3H13, ZFC3H1, ZMAT2, ZMAT5, ZNF148, ZNF44, ZNF486, ZNF501, ZNF567, ZNF575, ZNF593, ZNF705D, ZNF705G,
ZNF92, ZNHIT6, ZRSR2
